Organism: Homo sapiens
Source: miEAA, miRWalk GO mature

microRNAs (70):
hsa-miR-181c-5p, hsa-miR-130a-3p, hsa-miR-181b-5p, hsa-miR-34a-5p, hsa-miR-1-3p, hsa-miR-221-3p, hsa-miR-18b-5p, hsa-miR-128-3p, hsa-miR-657, hsa-miR-29b-3p, hsa-miR-22-3p, hsa-miR-449a, hsa-miR-215-5p, hsa-miR-92a-3p, hsa-miR-339-5p, hsa-miR-16-5p, hsa-let-7b-5p, hsa-miR-26a-5p, hsa-miR-199a-5p, hsa-miR-484, hsa-let-7c-5p, hsa-miR-24-3p, hsa-miR-181a-5p, hsa-miR-18a-5p, hsa-miR-21-5p,
hsa-miR-132-3p, hsa-miR-145-5p, hsa-miR-324-5p, hsa-miR-193b-3p, hsa-miR-99a-5p, hsa-miR-361-5p, hsa-miR-142-3p, hsa-miR-125b-5p, hsa-miR-216a-5p, hsa-miR-9-5p, hsa-miR-15a-5p, hsa-miR-27b-3p, hsa-miR-423-3p, hsa-miR-550a-3p, hsa-miR-19b-3p, hsa-miR-222-3p, hsa-miR-191-5p, hsa-miR-455-3p, hsa-miR-125a-5p, hsa-miR-449b-5p, hsa-miR-146a-5p, hsa-miR-124-3p, hsa-miR-1229-3p, hsa-miR-372-3p, hsa-miR-20b-5p,
hsa-miR-18a-3p, hsa-miR-302c-3p, hsa-miR-26b-5p, hsa-miR-513a-3p, hsa-miR-149-5p, hsa-miR-206, hsa-miR-331-3p, hsa-miR-138-5p, hsa-miR-338-3p, hsa-miR-324-3p, hsa-miR-877-5p, hsa-miR-133a-3p, hsa-miR-192-5p, hsa-miR-217-5p, hsa-miR-302b-3p, hsa-miR-19a-3p, hsa-miR-328-3p, hsa-miR-375-3p, hsa-miR-29a-3p, hsa-miR-615-3p

microRNA set: GO0043124 negative regulation of i kappab kinase nf kappab cascade
